hereditary arterial and articular multiple calcification syndrome
Danio rerio, Alliance of Genome Resources disease annotations

A syndrome characterized by adult onset of calcification of arteries in the lower extremities and of the hand and foot capsule joints that has material basis in homozygous or compound heterozygous mutation in the NT5E gene on chromosome 6q14.3.

Identifier: DOID:0111582
Synonyms: ACDC; arterial calcification and distal joint calcification; arterial calcification due to CD73 deficiency; arterial calcification due to deficiency of CD73; calcification of joints and arteries; CALJA
Parent terms: is a autosomal recessive disease; is a vascular disease; is a calcinosis; is a syndrome; is a arthropathy
Evidence codes: IEA electronic annotation

Associated genes (10):
- agt (angiotensinogen): implicated via orthology, IEA based on Agt (Rno)
- atp5f1d (ATP synthase F1 subunit delta): marker via orthology, IEA based on Atp5f1d (Rno)
- gsna (gelsolin a): marker via orthology, IEA based on GSN (Hsa)
- gsnb (gelsolin b): marker via orthology, IEA based on GSN (Hsa)
- nt5e (5'-nucleotidase, ecto (CD73)): implicated via orthology, IEA based on NT5E (Hsa)
- phactr1 (phosphatase and actin regulator 1): implicated via orthology, IEA based on PHACTR1 (Hsa)
- runx2a (RUNX family transcription factor 2a): marker via orthology, IEA based on Runx2 (Rno)
- sod1 (superoxide dismutase 1, soluble): marker via orthology, IEA based on Sod1 (Rno)
- sod2 (superoxide dismutase 2, mitochondrial): marker via orthology, IEA based on Sod2 (Rno)
- tnfrsf11b (tumor necrosis factor receptor superfamily, member 11b): marker via orthology, IEA based on TNFRSF11B (Hsa)
